multiple acyl-CoA dehydrogenase deficiency
Danio rerio, Alliance of Genome Resources disease annotations

An inherited metabolic disorder characterized by the body's inability to break down proteins and fats to produce energy. It is a disorder of fatty acid, amino acid, and choline metabolism and has an autosomal recessive inheritance pattern. It has material basis in mutations in the ETFA, ETFB and ETFDH genes. It presents three clinical phenotypes: a neonatal-onset form with congenital anomalies (type I), a neonatal-onset form without congenital anomalies (type II), and a late-onset form (type III). The neonatal-onset forms are usually fatal.

Identifier: DOID:0060358
Synonyms: Electron Transfer Flavoprotein Deficiency; electron transfer flavoprotein ubiquinone oxidoreductase deficiency; ETHYLMALONIC-ADIPICACIDURIA; Ethylmalonic Adipic Aciduria; Ethylmalonic-Adipic Acidurias; MADD
Parent terms: is a mitochondrial metabolism disease; is a amino acid metabolic disorder
Evidence codes: IEA electronic annotation; TAS traceable author statement

Associated genes (5):
- etfb (electron transfer flavoprotein subunit beta): implicated via orthology, IEA based on ETFB (Hsa)
- slc25a32a (solute carrier family 25 member 32a): implicated via orthology, IEA based on FLX1 (Sce)
- slc25a32b (solute carrier family 25 member 32b): implicated via orthology, IEA based on FLX1 (Sce)
- etfdh (electron transfer flavoprotein dehydrogenase): implicated, TAS (p6di) PMID:20020044 | implicated via orthology, IEA based on ETFDH (Hsa), Etf-QO (Dme)
- etfa (electron transfer flavoprotein subunit alpha): implicated, TAS (vu463) PMID:23785301 | implicated via orthology, IEA based on ETFA (Hsa)
